Organism: Homo sapiens
Source: DisGeNET, all sources
Class: Disease or Syndrome

Score below 0.1, mostly text-mined (6):
HTT ATN1 FXN ARSA TPP1 PRKAR1B

Disease: Hereditary Neurodegenerative Disorder
UMLS: C3273225
